# BMP receptor complex

Organism: Homo sapiens
Source: Gene Ontology annotations
Aspect: cellular component
Evidence codes: IBA biological aspect of ancestor; IDA direct assay

A protein complex that acts as a receptor for bone morphogenetic proteins (BMPs); a homo- or heterodimer of type I and/or type II BMP receptor subunits.

Genes annotated directly (4):
- HJV (hemojuvelin BMP co-receptor): part of, IDA PMID:16604073
- BMP2 (bone morphogenetic protein 2): part of, IDA PMID:16604073
- ACVRL1 (activin A receptor like type 1): part of, IBA
- ACVR1 (activin A receptor type 1): part of, IBA

Identifier: GO:0070724
Synonyms: bone morphogenetic protein receptor complex
Parent terms: is a plasma membrane signaling receptor complex
